regulation of axon extension (GO:0030516)
Drosophila melanogaster, FlyEnrichr library GO Biological Process GeneRIF

Set type: genes linked to the term through PubMed papers that mention both

Genes (17):
- bdl (borderless)
- dos (daughter of sevenless)
- drk (downstream of receptor kinase)
- Dscam1 (Down syndrome cell adhesion molecule 1)
- Esyt2 (Extended synaptotagmin-like protein 2)
- Fmr1 (Fragile X messenger ribonucleoprotein 1)
- Hr51 (Hormone receptor 51)
- Khc (Kinesin heavy chain)
- mid (midline)
- Mmp1 (Matrix metalloproteinase 1)
- Mmp2 (Matrix metalloproteinase 2)
- pav (pavarotti)
- Ptp69D (Protein tyrosine phosphatase 69D)
- Rac1 (Rac1)
- sli (slit)
- Sos (Son of sevenless)
- WASp (WASp)
